cholesterol efflux
Gallus gallus, Gene Ontology annotations

The directed movement of cholesterol, cholest-5-en-3-beta-ol, out of a cell or organelle.

Identifier: GO:0033344
Synonyms: cholesterol export
Parent terms: is a cholesterol transport
Aspect: biological process
Evidence codes: IBA biological aspect of ancestor; IEA electronic annotation

Genes annotated directly (2):
- ABCA7 (ATP binding cassette subfamily A member 7): involved in, IBA
- APOA5 (apolipoprotein A5): involved in, IBA

Genes annotated directly: involved in, IBA; IEA (7):
- ABCG4 (ATP binding cassette subfamily G member 4)
- ABCG5 (ATP binding cassette subfamily G member 5)
- SCARB1 (scavenger receptor class B member 1)
- ABCG8 (ATP binding cassette subfamily G member 8)
- APOA4 (apolipoprotein A4)
- ABCG1 (ATP binding cassette subfamily G member 1)
- APOA1 (apolipoprotein AI)

Genes annotated directly: involved in, IEA (4):
- ABCA1 (ATP binding cassette subfamily A member 1)
- TSKU (tsukushi, small leucine rich proteoglycan)
- NPC1 (NPC intracellular cholesterol transporter 1)
- ABCA5 (ATP binding cassette subfamily A member 5)
